Organism: Homo sapiens
Source: Gene Ontology annotations
Aspect: cellular component
Evidence codes: IPI physical interaction

Genes annotated directly (3):
- CYFIP1 (cytoplasmic FMR1 interacting protein 1): part of, IPI PMID:18805096
- EIF4E: part of, IPI PMID:18805096
- FMR1 (fragile X messenger ribonucleoprotein 1): part of, IPI PMID:18805096

GO term: translation repressor complex
A protein complex which is capable of translation repressor activity.
Identifier: GO:1903502
Parent terms: is a protein-containing complex
